gga-miR-9b-3p
Gallus gallus, miRDB v6.0

Method: targets predicted by MirTarget, scored from 50 to 100; a score above 80 is most likely real

Predicted targets, score 80 to 90 (84):
ZFYVE28A, ANK3, CDV3, GLCCI1, LEMD3, MEF2A, ADSS2, KMT2C, HMGB1, MON2, VPS39, DOK6, NT5M, WASHC4, ITK, MED13, GABRA3, GCG, SCN8A, AAGAB, LHX9, RDX, DUSP27, NRAP, PDPK1,
NEIL3, PPP6R3, PRKAG2, METRN, RBM27, RTF1, MYO1E, STON1, FAM171B, RPP38, PNISR, STK38, INTS7, GRSF1, TMEM170A, TES, MAU2, BLZF1, INPP5B, VASH1, SOX3, ZNF608, TTC33, WDFY3, LCOR,
MTMR7, NFASC, BCL9L, NABP1, PPP2R2A, WEE1, SEPTIN7, PRIM2, ARL6IP1, SLC25A26, TATDN3, RFX6, TAF4, SNX29, AVL9, PPTC7, YY2, PCNT, RTN4, ZNF385D, LOC101749175, INPP5K, DYNC1I1, ARPP21, MMGT1,
DAGLA, SDK1, DNAJB12, GALK2, BTAF1, MEGF10, CRISPLD1, SLC16A12, GNPDA2

Predicted targets, score 90 to 100 (39):
AKIRIN2, BCAS3, BCL6, BGN, CCDC85C, CDH11, CHD1, CIPC, CTNNB1, EIF2AK4, FAM91A1, FGF7, GAN, IFIH1, KCTD21, LHFPL3, LNP1, LOC418667, LPL, LRPPRC, LSM11, LSM14A, MAN1A1, MANSC4, MAPK8,
MYEF2, NR4A2, NXPH1, SBNO1, SH3D19, SLC1A2, SMARCA1, ST8SIA5, SYT9, TBR1, TLE4, TRAF3, VPS54, ZNF704

Transcript models since retired from RefSeq, score 80 or more (73):
- XM_004939495
- XM_004939499
- XM_004942560
- XM_004944560
- XM_004944962
- XM_004945079
- XM_004949031
- XM_004949695
- XM_015275131
- XM_015276666
- XM_015278009
- XM_015278010
- XM_015278011
- XM_015278708
- XM_015279150
- XM_015281222
- XM_015281223
- XM_015281224
- XM_015281226
- XM_015281227
- XM_015281228
- XM_015281229
- XM_015281230
- XM_015281298
- XM_015281700
- XM_015281701
- XM_015281707
- XM_015281708
- XM_015281709
- XM_015281711
- XM_015281712
- XM_015281713
- XM_015281714
- XM_015281716
- XM_015281717
- XM_015281910
- XM_015281915
- XM_015281918
- XM_015283953
- XM_015284265
- XM_015284266
- XM_015284267
- XM_015284279
- XM_015284398
- XM_015284827
- XM_015284844
- XM_015286017
- XM_015286779
- XM_015286784
- XM_015286785
- XM_015286990
- XM_015286992
- XM_015286994
- XM_015286995
- XM_015287818
- XM_015287823
- XM_015288082
- XM_015288439
- XM_015289222
- XM_015289467
- XM_015291986
- XM_015292386
- XM_015293112
- XM_015293738
- XM_015293739
- XM_015293944
- XM_015294102
- XM_015294103
- XM_015294105
- XM_015300258
- XM_015300259
- XM_015301620
- XM_429413
